Organism: Homo sapiens
Source: Enrichr library Virus-Host PPI P-HIPSTer 2020
Set type: human proteins that interact, or are predicted to interact, with a virus or viral protein
Resource: http://phipster.org/

Genes (10):
- ATM (ATM serine/threonine kinase)
- GRB2 (growth factor receptor bound protein 2)
- RB1 (RB transcriptional corepressor 1)
- RBL1 (RB transcriptional corepressor like 1)
- RBL2 (RB transcriptional corepressor like 2)
- SRC (SRC proto-oncogene, non-receptor tyrosine kinase)
- STAT1 (signal transducer and activator of transcription 1)
- STAT3 (signal transducer and activator of transcription 3)
- SUMO2 (small ubiquitin like modifier 2)
- VARS1 (valyl-tRNA synthetase 1)

Gene list: Human papillomavirus type 78 protein E7 (gene: E7)
